GO term: central element
Species: Xenopus laevis
Database: Gene Ontology annotations
Description: A structural unit of the synaptonemal complex found between the lateral elements.
Identifier: GO:0000801
Parent terms: is a cellular anatomical structure; part of synaptonemal complex
Aspect: cellular component
Evidence codes: IEA electronic annotation

Genes annotated directly (1):
- syce2.L (synaptonemal complex central element protein 2 L homeolog): located in, IEA
